# hypertrophic cardiomyopathy 26

Organism: Rattus norvegicus
Source: Rat Genome Database disease ontology annotations
Evidence codes: ISO sequence orthology

A familial hypertrophic cardiomyopathy that has material basis in heterozygous mutation in the FLNC gene on chromosome 7q32.

Genes annotated directly (3):
- Flnc (filamin C): ISO from OMIM; ISO from ClinVar PMID:16199547
- Kcnh2 (potassium voltage-gated channel subfamily H member 2): ISO from ClinVar PMID:25741868
- Hbb-b1 (hemoglobin, beta adult major chain): ISO from ClinVar PMID:10722117

Identifier: DOID:0110327
Synonyms: CMH26; familial hypertrophic cardiomyopathy 26
Parent terms: is a familial hypertrophic cardiomyopathy; is a restrictive cardiomyopathy
